peptide biosynthetic process
Gallus gallus, Gene Ontology annotations

The chemical reactions and pathways resulting in the formation of peptides, compounds of 2 or more (but usually less than 100) amino acids where the alpha carboxyl group of one is bound to the alpha amino group of another. This may include the translation of a precursor protein and its subsequent processing into a functional peptide.

Identifier: GO:0043043
Synonyms: peptide anabolism; peptide biosynthesis; peptide formation; peptide synthesis
Parent terms: is a peptide metabolic process; is a biosynthetic process
Child terms with annotated genes: nonribosomal peptide biosynthetic process (9)
Aspect: biological process
Evidence codes: IEA electronic annotation

Genes annotated directly: involved in, IEA (4):
DMD, FURIN, PCSK1, PCSK5

Further genes annotated to more specific terms (9):
SLC1A2, GCLC, CNDP2, AASDH, MGST2, GCLM, HAGH, SLC1A1, GSS
